# Ritonavir

Organism: Homo sapiens
Source: Enrichr library MAGMA Drugs and Diseases
Set type: genes mapped to variants associated with a trait
Resource: https://github.com/nybell/drugsets/tree/main/DATA/GENESETS

Genes (25):
ABCB1, CYP3A5, ABCC1, CYP2D6, TLR4, CYP3A7, UGT1A1, CYP3A4, CYP2C19, CYP2B6, UGT1A3, IFNL3, NPSR1, CYP2C8, CXCL10, NR1I2, CYP1A2, CYP2C9, KAT2A, UGT1A7, ABCC2, APOC3, CYP2E1, VDR, APOE
